Kinase: HCK (HCK proto-oncogene, Src family tyrosine kinase)
Species: Homo sapiens
Database: PTMsigDB
Category: kinase substrate sites from in vitro kinase-to-phosphosite screens

Substrates and sites (61):
- PDP1 (pyruvate dehydrogenase phosphatase catalytic subunit 1): Y381
- BID (BH3 interacting domain death agonist): Y100
- EIF3L (eukaryotic translation initiation factor 3 subunit L): Y36
- NFKB1 (nuclear factor kappa B subunit 1): Y60
- UPF3B (UPF3B regulator of nonsense mediated mRNA decay): Y429
- GSTP1 (glutathione S-transferase pi 1): Y64
- FDFT1 (farnesyl-diphosphate farnesyltransferase 1): Y14
- TXNRD1 (thioredoxin reductase 1): Y277
- PRKDC (protein kinase, DNA-activated, catalytic subunit): Y2936
- UMPS (uridine monophosphate synthetase): Y199
- SPTLC2 (serine palmitoyltransferase long chain base subunit 2): Y557
- KPNA4 (karyopherin subunit alpha 4): Y474
- EDC3 (enhancer of mRNA decapping 3): Y225
- ACO2 (aconitase 2): Y42; Y45
- RPL27 (ribosomal protein L27): Y49
- EIF2S1 (eukaryotic translation initiation factor 2 subunit alpha): Y150
- MCM5 (minichromosome maintenance complex component 5): Y248; Y11
- PDCD6IP (programmed cell death 6 interacting protein): Y319
- ADSS2 (adenylosuccinate synthase 2): Y239
- PPP5C (protein phosphatase 5 catalytic subunit): Y313
- CNOT12 (CCR4-NOT transcription complex subunit 12): Y202
- DBN1 (drebrin 1): Y163
- EIF4A3 (eukaryotic translation initiation factor 4A3): Y155
- CNBP (CCHC-type zinc finger nucleic acid binding protein): Y68; Y92
- EWSR1 (EWS RNA binding protein 1): Y222
- SF3A3 (splicing factor 3a subunit 3): Y479
- MDC1 (mediator of DNA damage checkpoint 1): Y775
- HNRNPH1 (heterogeneous nuclear ribonucleoprotein H1): Y276
- CLTC (clathrin heavy chain): Y1477
- DDX20 (DEAD-box helicase 20): Y756
- RPS11 (ribosomal protein S11): Y55
- RNF113A (ring finger protein 113A): Y249
- NOP58 (NOP58 ribonucleoprotein): Y428
- ACBD3 (acyl-CoA binding domain containing 3): Y492
- PSMA2 (proteasome 20S subunit alpha 2): Y57
- FLNB (filamin B): Y1407
- UPF1 (UPF1 RNA helicase and ATPase): Y947
- INPPL1 (inositol polyphosphate phosphatase like 1): Y1135
- ACP1 (acid phosphatase 1): Y132; Y143
- SPTAN1 (spectrin alpha, non-erythrocytic 1): Y2442
- COPA (coat protein complex I subunit alpha): Y249
- LPP (LIM domain containing preferred translocation partner in lipoma): Y317
- ATP2B1 (ATPase plasma membrane Ca2+ transporting 1): Y1093
- P31941-2: Y118; Y124
- HCK (HCK proto-oncogene, Src family tyrosine kinase): Y188; Y501; Y30; Y390
- PDLIM1 (PDZ and LIM domain 1): Y306
- HNRNPM (heterogeneous nuclear ribonucleoprotein M): Y64
- TJP1 (tight junction protein 1): Y669
- MTA2 (metastasis associated 1 family member 2): Y437
- DBI (diazepam binding inhibitor, acyl-CoA binding protein): Y32
- POLR2B (RNA polymerase II subunit B): Y845
- SRSF9 (serine and arginine rich splicing factor 9): Y214; Y221
- ANP32A (acidic nuclear phosphoprotein 32 family member A): Y148
- RFC2 (replication factor C subunit 2): Y34
- EEF1A2 (eukaryotic translation elongation factor 1 alpha 2): Y29
- ANKHD1 (ankyrin repeat and KH domain containing 1): Y1269
- O15320-8: Y439
- CHERP (calcium homeostasis endoplasmic reticulum protein): Y903
- PXN (paxillin): Y88
- RPSA (ribosomal protein SA): Y156
- HNRNPUL1 (heterogeneous nuclear ribonucleoprotein U like 1): Y68
